# congenital disorder of glycosylation Ia

Organism: Caenorhabditis elegans
Source: Alliance of Genome Resources disease annotations
Evidence codes: IEA electronic annotation

A congenital disorder of glycosylation I that is characterized by a severe encephalopathy with axial hypotonia, abnormal eye movement, pronounced psychomotor retardation, peripheral neuropathy, cerebellar hypoplasia, and retinitis pigmentosa and has material basis in homozygous or compound heterozygous mutation in the gene encoding phosphomannomutase-2 on chromosome 16p13.

Associated genes (1):
- F52B11.2 (putative phosphomannomutase): implicated via orthology, IEA based on PMM2 (Hsa), SEC53 (Sce)

Identifier: DOID:0080552
Synonyms: carbohydrate-deficient glycoprotein syndrome type 1A; carbohydrate-deficient glycoprotein syndrome type Ia; CDG1A; CDG Ia; CDGIa; congenital disorder of glycosylation 1a
Parent terms: is a congenital disorder of glycosylation type I; is a autosomal recessive disease
